GO term: ionotropic glutamate receptor binding
Species: Bos taurus
Database: Gene Ontology annotations
Description: Binding to an ionotropic glutamate receptor. Ionotropic glutamate receptors bind glutamate and exert an effect through the regulation of ion channels.
Identifier: GO:0035255
Parent terms: is a glutamate receptor binding
Aspect: molecular function
Evidence codes: IBA biological aspect of ancestor; IEA electronic annotation

Genes annotated directly (3):
- NETO1 (neuropilin and tolloid like 1): enables, IBA; IEA
- NETO2 (neuropilin and tolloid like 2): enables, IBA; IEA
- SHANK1 (SH3 and multiple ankyrin repeat domains 1): enables, IBA; IEA

Genes annotated directly: enables, IEA (6):
- CDK5 (cyclin dependent kinase 5)
- MAP1A (microtubule associated protein 1A)
- CDK5R1 (cyclin dependent kinase 5 regulatory subunit 1)
- NEDD4 (NEDD4 E3 ubiquitin protein ligase)
- SHISA6 (shisa family member 6)
- DLG4 (discs large MAGUK scaffold protein 4)
